# ZBTB43 (zinc finger and BTB domain containing 43)

Organism: Homo sapiens
Source: ChEA3 tissue library, urinary
Content: genes co-expressed with the factor in samples of this tissue

Co-expressed genes (300):
SRGAP1, PTPN2, USP8, WHAMM, MLANA, CRLF3, SENP5, ZNF430, CLIP1, C3orf62, GK5, ZNF264, VPS53, TMEM41B, KCNA7, SCAI, SAMD8, AL049794.1, AC063976.7, TRMT10B, DENND2C, ZNF548, MRNIP, XPNPEP3, HERC4,
ZCCHC8, GPR82, ZC3H12D, ZNF26, ZNF431, HUS1, HOOK3, ZNF397, LRCH3, HYPK, RP11-288H12.3, ZNF568, KIN, TTPAL, DCAF10, ZNF674, ZNF8, ATP6V0A2, ZNF549, CYP1A2, MARK3, RPL32P3, TMEM68, CACUL1, ZNF570,
MED17, RP1-217P22.2, ODCP, NSRP1, RP11-762H8.2, RBM28, UBXN2A, ZNF891, P2RX5-TAX1BP3, AP4S1, GPALPP1, PAPOLG, THAP6, ZNF506, AGO3, DNAJB7, CENATAC, SAG, CFAP107, ZNF835, CCL22, SMYD4, CSF2RA, TAS2R4, BCAS4,
RP11-111M22.2, UBN2, A1BG, ZNF587, ZBTB8B, MPLKIP, ZC3H8, RPS6KA5, CA6, PCDHGA8, ZNF426, ETF1P2, MYCBPAP, LETM2, ADGRD2, FUT2, EFCAB5, TVP23C, OPRD1, TOR1AIP2, GOSR1, PTGES3L, DRAXIN, TRAPPC2, KATNBL1,
PCDHB1, HINFP, RPLP0P2, DNAJC24, TMEM236, S1PR2, ZNF793, CEACAM8, PCSK7, FCAR, ZNF557, RP11-58E21.1, ZNF99, CD226, SNX29P2, UQCRHL, AVL9, ZNF814, ZNF169, FNIP1, SLC11A1, CTD-2521M24.4, GNAI3, BTBD7, RP11-386I23.1,
ZBTB25, MOGAT3, MTO1, ZNF490, ZNF726, RP3-499B10.3, SH2D3A, MTPAP, MPV17L, FBXO48, FAM227A, ATG14, ZBTB8A, OR7D2, SAR1B, AC016712.1, NLRP12, NEK5, TCEANC2, METTL8, ZNF268, ASB18, ARL11, TLCD2, SNIP1,
CERS5, NPHP3, GPR157, AACS, SLC52A1, MRRF, PDE12, CNR2, MAPKAPK5, ZNF621, ZNF829, RP11-437B10.1, GUSBP3, CXorf38, LDHAL6A, ZNF714, TYW5, LINC02210, GTF2IRD2, SLC60A2, RP11-270M14.1, RAD51D, USP49, ARSG, IL12RB1,
RP11-44F14.1, PEDS1, RILPL1, GFOD2, ZNF675, GPATCH2L, CLK3, KCNB1, EP400P1, GRM6, WBP2NL, AMD1P4, ANKLE2, FBXL20, SLC19A4P, PCDHB11, ZNF347, CTRC, RPAIN, MORN3, FKBP14, ELMOD3, KLHL28, MTRF1, FBXL18,
UEVLD, PSMG4, C9orf85, CCDC144CP, ZNF451, RBM22P2, ZNF660, ARL17B, DDX50P1, MITD1, LY9, ZBTB3, NCBP3, HELB, CEP43, CEP97, C12orf76, ZNF70, HNRNPA1P54, FAM221A, CTD-2206N4.4, HAMP, CFLAR, RSPH3, CIBAR1P2,
COX6B2, BCL2L14, HAUS3, CD300LD, TMEM138, CRX, SCYL3, ABHD18, RNF222, BNIP3P28, OR51E2, RNF115, C5AR2, TCF23, KCNK6, CIMIP5, STRC, CTD-2026D20.3, IARS2P1, MAK, PCBD2, RAB21, FAAP24, SMG1P7, LRRC57,
OTUD6A, ZNF765, ABHD1, RP11-1016B18.1, LAT2, CIROZ, ZFP82, RP11-346I3.2, RC3H1, ZNF273, DRC9, BEND2, ZNF677, PABIR3, KCTD19, CCR4, ZC3H14, SPN, CTC-479C5.12, ZNF121, CACNG8, CNKSR3, N4BP2L2, CTCFL, FRRS1L,
NPFFR1, RUFY2, ZNF234, RDH13, CCDC81, LYRM4, CHD2, KCNJ14, CBFA2T2, S100PBP, TAF8, IRGQ, EIF4E, ZNF20, ATG12, MARVELD2, YWHAQP5, GABPB2, TM2D1, SFT2D2, CYP27C1, RP11-644F5.10, ARIH1, LA16C-431H6.6, SLC35A3
